GO term: initiator methionyl aminopeptidase activity
Species: Danio rerio
Database: Gene Ontology annotations
Description: Catalysis of the release of N-terminal initiator methionine from peptides.
Identifier: GO:0004239
Parent terms: is a aminopeptidase activity
Aspect: molecular function
Evidence codes: IEA electronic annotation; ISS sequence or structural similarity

Genes annotated directly (5):
- rnpepl1 (arginyl aminopeptidase like 1): enables, IEA
- metap1d (methionyl aminopeptidase type 1D (mitochondrial)): enables, IEA
- metap1 (methionyl aminopeptidase 1): enables, IEA; ISS
- metap2a (methionyl aminopeptidase 2a): enables, IEA
- actmap (actin maturation protease): enables, ISS
